Disease: congenital disorder of glycosylation, type IIr
Species: Homo sapiens
Database: GenCC gene-disease validity submissions
Identifier: MONDO:0026765

Genes (1):
- ATP6AP2 (ATPase H+ transporting accessory protein 2): strong (x-linked, Labcorp Genetics (formerly Invitae)) PMID:29127204; strong (x-linked, PanelApp Australia) PMID:29127204 PMID:29388887
